# positive regulation of interleukin-2 production

Organism: Bos taurus
Source: Gene Ontology annotations
Aspect: biological process
Evidence codes: IEA electronic annotation; ISS sequence or structural similarity

Any process that activates or increases the frequency, rate, or extent of interleukin-2 production.

Genes annotated directly (5):
- ANXA1 (annexin A1): involved in, IEA; ISS
- CD28 (CD28 molecule): involved in, IEA; ISS
- STAT5A (signal transducer and activator of transcription 5A): involved in, ISS
- STAT5B (signal transducer and activator of transcription 5B): involved in, ISS
- STOML2 (stomatin like 2): involved in, ISS

Genes annotated directly: involved in, IEA (10):
- IRF4 (interferon regulatory factor 4)
- TRAF2 (TNF receptor associated factor 2)
- CLEC7A (C-type lectin domain containing 7A)
- PTPRC (protein tyrosine phosphatase receptor type C)
- PRKD2 (protein kinase D2)
- PLCG2 (phospholipase C gamma 2)
- SPTBN1 (spectrin beta, non-erythrocytic 1)
- IL1B (interleukin 1 beta)
- CARD11 (caspase recruitment domain family member 11)
- TRAF6 (TNF receptor associated factor 6)

Identifier: GO:0032743
Synonyms: positive regulation of IL-2 production; up regulation of interleukin-2 production; up-regulation of interleukin-2 production; upregulation of interleukin-2 production
Parent terms: is a positive regulation of cytokine production; is a regulation of interleukin-2 production
Regulates: positively regulates interleukin-2 production
